Organism: Homo sapiens
Source: MSigDB 2026.2.Hs, GO biological process

Members (15):
ADAM9, ADGRB1, CAMK1, CAPN2, CD53, DCSTAMP, EHD1, EHD2, MAPK14, MYOD1, RAPGEF3, RIPOR2, SCGB3A1, TREM2, TYROBP

Set: GOBP_POSITIVE_REGULATION_OF_SYNCYTIUM_FORMATION_BY_PLASMA_MEMBRANE_FUSION
positive regulation of syncytium formation by plasma membrane fusion
Exact source: GO:0060143
